# PROX1 (prospero homeobox 1)

Organism: Homo sapiens
Source: ChEA3 tissue library, innate immunity
Content: genes co-expressed with the factor in samples of this tissue

Co-expressed genes (300):
PLEKHA6, NCAM1, RBMS3, MSI1, INTU, LSAMP, RAPGEF4, GPR173, SLC29A4, ARHGEF12, C3orf70, GJC1, ACVR2B, RPGRIP1L, SLC4A8, PCDHA4, RNF150, SCAI, DNMT3A, CDH8, GPRASP3, RILPL1, CSMD1, HECW1, MAGI2,
AS3MT, KLHL7, CRB1, GABRG3, PCDH15, GABRA2, CDH6, CNKSR2, CACNA1B, GRM2, ZNF395, RFTN2, LIPG, CELF4, IFT81, SVOP, GABRB3, LLNLF-187D8.1, KIF3B, NRN1, GARNL3, PSIP1, XKR4, ARL10, VLDLR,
CPT1C, NFIB, KCTD16, GPC2, EFNA5, DOCK7, KAT6A, DNAJC18, ALDH7A1, GOLM2, NTRK3, RUFY2, BMPR1B, FGF12, GABBR2, HACE1, DAAM1, NLGN1, SYT5, ST8SIA1, SLITRK5, VAMP2, CXCL14, WNK3, FAM227A,
NEGR1, SRRM4, DPPA4, ZNF605, SOX4, TRMT9B, IFT38, ZNF677, TLCD2, FRRS1L, PLCE1, PTPRZ1, ZFHX4, NCALD, TNRC6B, PCYT1B, FER, RGMA, DISP2, CNTNAP3B, SYTL2, SYT16, CACNG8, WDR17, TTC19,
TMEM67, NEDD4L, CEP97, CMBL, RNF157, CXXC4, ZNF532, CHRM3, SYT14, CECR2, MATCAP2, CAV2, KIAA1549, FAM171B, CCDC90B, CSNK1E, DNAL1, FSD1, CSMD2, ADCY2, MBD5, MAP3K9, EPHA5, FZD3, SLC7A14,
TLCD5, MCF2L, RIMS1, TMEM106B, IFT22, SHANK2, PRKAA2, ABI2, PREX2, LRRC4C, NCKAP1, SCN3B, NOVA1, TTLL7, TBC1D24, GNG4, SULT1C4, BICD1, MYT1L, ZNF471, SMIM45, WNT3, PYGO1, KIF1B, GOLGA6L5P,
SKIDA1, LRRC49, DMD, RCN2, ADAM22, NF1, PLCXD3, FUT9, GLI3, APBB2, CADM1, PCDH7, CLVS2, SOX6, MAGI1, CADPS, FANK1, PLEKHH2, ENOX1, ENAH, GRIN2B, DYNC2I1, LRP1B, LIFR, GHR,
ACTR3B, ATCAY, SAMD5, ERBB4, ZNF385D, SRGAP3, NBEA, ZIC3, ARK2C, FGF14, SRCIN1, LRCH2, TOX3, LRRN3, FAM184A, DLG2, ARHGEF10, ARFGEF3, KIF3A, DACH1, UNC5D, CTNNA3, DRAXIN, DBN1, LRP2,
TMEM47, NOVA2, SCN8A, TNKS, TRIM2, ZNF445, EPB41L4B, MAST1, LMX1B, PPP1R9A, LRP6, FBXL2, VGLL3, AKAP6, ZNF608, YES1, FAT3, TSPAN6, PNMA2, ATRX, DENND5B, SOX11, RORA, SCRN1, GRIA4,
MIR1915HG, RUFY3, MPDZ, ARMCX4, FIGN, CAMK2D, SOX9, PCDH17, DZIP1, WWTR1, KATNAL1, NALF1, SCN3A, KAZN, CXADR, ZNF711, PDE3A, MAGI3, SEZ6, LDB2, CADM2, PGAP1, CEP89, PCNX4, ASXL3,
NAV3, RFX3, MCC, SFT2D3, PAAF1, COL19A1, TENM3, PCDHA6, SLC12A2, MYEF2, MID1, HSPA4L, FTO, LRP4, KCNN3, PCDHB2, RIMS2, GAB1, TMEM200C, SORBS2, SHROOM3, ADGRB3, GRID2, JAM2, GPM6A,
PEG3, CSMD3, TMEM178B, GAD2, MTX3, STOX2, WASF3, NTRK2, EFNB2, SCHIP1, COL4A5, NOS1AP, STON1, MBOAT2, RP11-382A20.3, PTPN21, SDK1, FLRT3, FAT4, TACC2, TJP1, IRS1, ADGRL2, ZC3H6, KIF5C
